DrugBank Drug Targets
Organism: Homo sapiens
Source: Harmonizome
Sets of proteins targeted by drugs by manual literature curation

TNF (golimumab)
CMPK1, UCK2 (Cytidine-5'-Monophosphate)
MMP13, MMP3 (3-Methylpyridine; A methylpyridine that is pyridine substituted by a methyl group at position 3. (Chemical Entities of Biological Interest Ontology, CHEBI_39922))
AR, BCHE, NR3C2, PGR, PTGS2 (Drospirenone)
KDR, KIT, PDGFRA, PDGFRB (XL820)
HTR1A, HTR1B, HTR1D, HTR1F, MAOA (Naratriptan; A heteroarylpiperidine that has formula C17H25N3O2S. (Chemical Entities of Biological Interest Ontology, CHEBI_7478))
ATP1A1 (Magnesium)
ADRA1A, ADRA2A, ADRA2B, ADRA2C, HRH1, HRH2 (Tolazoline)
IGF1R (IMC-A12)
ATP5F1A, ATP5F1B, ATP5F1C (PICEATANNOL; A stilbenol that has formula C14H12O4. (Chemical Entities of Biological Interest Ontology, CHEBI_28814))
LCN2 (2,3-Dihydroxy-Benzoic Acid; A dihydroxybenzoic acid that is benzoic acid substituted by hydroxy groups at positions 2 and 3. It occurs naturally in Phyllanthus acidus and in the aquatic fern Salvinia molesta. (Chemical Entities of Biological Interest Ontology, CHEBI_18026))
SDHA (Carboxin; An anilide obtained by formal condensation of the amino group of aniline with the carboxy group of 2-methyl-5,6-dihydro-1,4-oxathiine-3-carboxylic acid. A fungicide for control of bunts and smuts normally that is normally used as a seed treatment. (Chemical Entities of Biological Interest Ontology, CHEBI_3405))
FABP6, SLCO1A2, SLCO1B1, SLCO1B3 (N-Cholylglycine)
THRB ([3,5-Dibromo-4-(4-Hydroxy-3-Phenethylcarbamoyl-Phenoxy)-Phenyl]-Acetic Acid)
ACE, ACHE, GBA1, IGHG1, SIGLEC7 (2-(Acetylamino)-2-Deoxy-a-D-Glucopyranose)
SERPINA6, SLC6A2, SLC6A4 (CRx-119)
PDXK (Pyridoxal)
CYSLTR1, CYSLTR2, FPR1, HSP90AA1, PTGDR (Nedocromil)
FKBP1A (Gpi-1046)
HTR2A (APD791)
ABCB11, ABCC2, CYP2C8, ESR1, NR1I2, SLC10A1 (Ethinyl Estradiol)
HTR2A, HTR6, SIGMAR1 (Dimethyltryptamine)
NPY1R, NPY2R, NPY4R, NPY5R (AC162352)
ABCG2, DHODH (Teriflunomide)
CTSD (N-Aminoethylmorpholine)
EDNRA, EDNRB (MACITENTAN; A member of the class of sulfamides in which the two amino groups of sulfonamide are substituted by 5-(4-bromophenyl)-6-{2-[(5-bromopyrimidin-2-yl)oxy]ethoxy}pyrimidin-4-yl and propyl groups. An orphan drug used for the treatment of pulmonary arterial hypertension. (Chemical Entities of Biological Interest Ontology, CHEBI_76607))
ATIC (Aicar)
BIRC5 (LY2181308)
CYP2D6, CYP3A4, DRD2 (Prochlorperazine; A member of the class of phenothiazines that is 10H-phenothiazine having a chloro substituent at the 2-position and a 3-(4-methylpiperazin-1-yl)propyl group at the N-10 position. (Chemical Entities of Biological Interest Ontology, CHEBI_8435))
HRH1 (Emedastine)
